Relations of Homo sapiens NCOA5 in MSigDB transcription factor motif sets, through Pathway Commons

NCOA5 has its expression controlled by FOXF2; FOXJ1; HNF1A; LEF1; MIF; MYB; POU2F1; RFX1; SP1; STAT3; TCF3; ZBTB14.